PD082911
Homo sapiens, Probes & Drugs

Targets (5):
- ABL1 (ABL proto-oncogene 1, non-receptor tyrosine kinase): biochemical pActivity 5.0
- PTK6 (protein tyrosine kinase 6): biochemical pActivity 7.26
- FRK (fyn related Src family tyrosine kinase): biochemical pActivity 6.26
- KIT (KIT proto-oncogene, receptor tyrosine kinase): biochemical pActivity 6.26
- SRC (SRC proto-oncogene, non-receptor tyrosine kinase): cellular pActivity 8.46
